Organism: Rattus norvegicus
Source: Gene Ontology annotations
Aspect: biological process
Evidence codes: IDA direct assay; IEA electronic annotation; ISO sequence orthology

Genes annotated directly (4):
- Cnr1 (cannabinoid receptor 1): involved in, IDA PMID:17895407; ISO
- Cnr2 (cannabinoid receptor 2): involved in, IEA; ISO
- Fabp1 (fatty acid binding protein 1): acts upstream of or within, ISO
- Gpr55 (G protein-coupled receptor 55): involved in, IEA

Further genes annotated to more specific terms (3):
- Alox15b (arachidonate 15-lipoxygenase, type B)
- Dagla (diacylglycerol lipase, alpha)
- Scp2 (sterol carrier protein 2)

GO term: cannabinoid signaling pathway
A G protein-coupled receptor signaling pathway initiated by a cannabinoid binding to its receptor on the cell surface, and ending with the regulation of a downstream cellular process, e.g. transcription. Cannabinoids are a class of diverse chemical compounds that include the endocannabinoids and the phytocannabinoids.
Identifier: GO:0038171
Synonyms: cannabinoid receptor signaling pathway; cannabinoid-activated signaling pathway; cannabinoid-mediated signaling pathway
Parent terms: is a G protein-coupled receptor signaling pathway
Child terms with annotated genes: endocannabinoid signaling pathway (4)
